Phenotype: decreased cardiomyocyte apoptosis
Species: Rattus norvegicus
Database: Rat Genome Database, Mammalian Phenotype annotations
Description: decrease in the number of cardiac muscle cells undergoing programmed cell death
Identifier: MP:0003223
Synonyms: decreased cardiac muscle cell apoptosis; reduced cardiac muscle cell apoptosis; reduced cardiomyocyte apoptosis
Parent terms: is a abnormal cardiomyocyte apoptosis; is a decreased apoptosis

Genes whose perturbation gives this phenotype (1):
- Il1rl2 (interleukin 1 receptor-like 2): PMID:32048631
